Gene list: Congenital Posterior Urethral Valves
Species: Homo sapiens
Database: Harmonizome dataset DisGeNET Gene-Disease Associations
Link: https://www.disgenet.org/browser/0/1/0/C0238506
Set type: disease
Association: gene-disease associations curated from genetic association studies
Measurement: genetic association by data aggregation from genome-wide association and other genetic association studies

Genes (23):
ACE ACE2 AGT AGTR1 AMBP ANGPT1 ANGPT2 ATM B2M BMP7 BNC2 CHRM3 CXCL8 FGFR2 IGF2 REN SLC33A1 SLC3A1 SMIM10L2A SMIM10L2B SRCAP TM7SF2 VPS51
